# PRDM6 (PR/SET domain 6)

Organism: Homo sapiens
Source: ChEA3 tissue library, prostate
Content: genes co-expressed with the factor in samples of this tissue

Co-expressed genes (300):
C1QTNF7 ITGA9 FILIP1 RUNX1T1 PDE5A RBMS3 SLC8A1 ITGA1 CCDC80 MAMDC2 LAMA4 ITGA8 WIPF1 VSTM4 RASGRF2 ZEB2 MEIS1 ENTPD1 RP11-33B1.1 COL19A1 KCNN3 NHSL2 EBF1 SLIT3 COL14A1
COL8A1 RGS5 FAM153B FILIP1L QTMAN FAT4 FAM153A BNC2 CYBRD1 PRRX1 DAB2 SLIT2 SULF1 CD180 JAZF1 GPRIN3 PLCL1 PREX2 PDE7B PRICKLE2 COL4A3 SBSPON EYA1 SCN7A COL4A4
FGD5 RP11-174O3.3 LDB3 SYNPO2 EYA4 FOXP2 TIAM2 PIEZO2 CALHM5 PPP2R2B LMCD1 LCP2 MYOM1 KCNMB1 ADRA1A RP11-568K15.1 CDKL3 IRAG1 SCUBE3 ABCA6 PCDH18 MEF2C ZEB1 NFASC BOC
MAGI2 CPED1 EGFLAM TCF4 CACNA2D3 ELMO1 ANKRD44 MEGF10 ARHGAP15 CAMK4 ADCY2 KIAA1614 DMD CMAHP HHIP ECM2 NRP2 ALPK1 PBX1 CDC42EP3 C3orf70 ZNF366 KDR NTRK3 MPEG1
DAAM2 SYNE1 MSRB3 GFRA1 COL15A1 ADAM28 ITK TRANK1 WFDC1 PGR ADGRD1 ITIH5 HLA-L PARD3B PPP1R12B PLXDC2 BMPER RP11-9J18.1 TPCN2 SHROOM4 XKR4 ABCA8 ARHGAP10 RBPMS PRDM5
DDR2 SLC19A3 PLEKHH2 IGF1 PLSCR4 FGL2 PTGIS FLRT2 STARD9 ABCA9 HMCN1 RGL1 HACD4 HRH2 ZNF483 PDGFRA ANK2 PRKCB EPHB1 SORBS1 ABO PEAK1 NDNF GADL1 PALLD
TTN RHOQ CD84 LDB2 FZD7 COL21A1 SEPTIN7P2 PID1 CSF1R WNT2B ADCYAP1R1 CARINH DGKG WTIP RORA HLF TPTEP1 PLA2R1 CD86 DLC1 RABGAP1L CCDC148 EPB41L4A CEP68 DOCK2
DRC8 PCDHGB7 ZNF154 FCGR2B AOPEP RRN3P1 KALRN LINC02898 SVEP1 NKD1 JAM2 PDGFRB SPEF2 TPH2 PXYLP1 PRKG1 RASGEF1B CDH6 TESPA1 FAT3 BRD7P4 MYLK DET1 HIF3A SLMAP
RP11-308D16.2 WHAMMP3 SLCO2B1 KLF8 SYNE3 RNF115 MASP1 GSTM2 DISC1 SMIM8 MS4A7 RP11-749H20.3 TIGIT GVINP1 PIK3CG ADAMTS5 LAMA2 MYOZ3 CNTN1 KLHL6 MACROD2 ARL10 IKZF1 RCSD1 XAF1
TBCK FBXL7 CCDC127 RFTN1 PDE4DIP ZNF333 LPP CLDN18 MS4A2 SH3BP5 SRD5A2 PARVA CORIN ZNF670-ZNF695 RP11-646I6.3 RP11-320P11.1 PODN RNF180 SERPINB9 GIMAP8 SPARCL1 GSG1 REV3L ADCY10P1 SLC9A9
KCNE4 ARMCX4 CPNE5 SLFN12L PTPRC GTF2IRD2B INTU ST8SIA1 ZNF345 ACOT11 EDNRA ADH4 KIR3DX1 MYOCD MSR1 CC2D2B SSBP2 IGF2 ADAMTS2 ICA1L C1QTNF2 ESR1 TIMP3 CAPS2 ZNF660
PLGLB1 SCART1 LY9 SCHIP1 SNCAIP CECR7 COL6A3 DENND2A RHOH TRPC4 KLHL3 BHMT2 ULK4 CD34 CHST12 GPRASP1 DNM1P51 SUMF1 ABRAXAS1 POLR1HASP SPDYE1 ANO5 LARGE1 PCSK7 AC007326.1
